microRNA set: Toll-like receptor binding (GO:0035325)
Species: Homo sapiens
Database: miEAA, GO Annotations indirect mature

microRNAs (75):
hsa-miR-1-3p, hsa-miR-101-5p, hsa-miR-105-5p, hsa-miR-106b-5p, hsa-miR-1203, hsa-miR-1225-3p, hsa-miR-1249-5p, hsa-miR-130b-3p, hsa-miR-1321, hsa-miR-143-3p, hsa-miR-146a-5p, hsa-miR-149-3p, hsa-miR-149-5p, hsa-miR-151a-5p, hsa-miR-151b, hsa-miR-154-5p, hsa-miR-155-3p, hsa-miR-155-5p, hsa-miR-193b-3p, hsa-miR-19a-3p, hsa-miR-19b-3p, hsa-miR-203a-3p, hsa-miR-205-5p, hsa-miR-21-5p, hsa-miR-23a-5p,
hsa-miR-2467-5p, hsa-miR-26b-5p, hsa-miR-3116, hsa-miR-3187-3p, hsa-miR-3188, hsa-miR-3190-5p, hsa-miR-335-5p, hsa-miR-3685, hsa-miR-384, hsa-miR-3929, hsa-miR-3975, hsa-miR-4285, hsa-miR-4438, hsa-miR-4478, hsa-miR-448, hsa-miR-4485-5p, hsa-miR-4495, hsa-miR-4510, hsa-miR-4529-5p, hsa-miR-455-5p, hsa-miR-4649-3p, hsa-miR-4728-5p, hsa-miR-4739, hsa-miR-4756-5p, hsa-miR-4779,
hsa-miR-485-5p, hsa-miR-5008-5p, hsa-miR-544b, hsa-miR-5690, hsa-miR-6078, hsa-miR-6089, hsa-miR-6127, hsa-miR-6129, hsa-miR-6130, hsa-miR-6133, hsa-miR-6516-3p, hsa-miR-661, hsa-miR-6715b-3p, hsa-miR-6785-5p, hsa-miR-6797-5p, hsa-miR-6805-5p, hsa-miR-6807-5p, hsa-miR-6817-3p, hsa-miR-6872-3p, hsa-miR-6883-5p, hsa-miR-6884-5p, hsa-miR-7151-3p, hsa-miR-8064, hsa-miR-8485, hsa-miR-93-5p
